Organism: Xenopus tropicalis
Source: Alliance of Genome Resources disease annotations
Evidence codes: IEA electronic annotation

Associated genes (1):
- comp (cartilage oligomeric matrix protein): implicated via orthology, IEA based on Comp (Mmu)

Further genes annotated to more specific terms (7):
- col9a3 (collagen, type IX, alpha 3)
- cant1 (calcium activated nucleotidase 1)
- slc26a2 (solute carrier family 26 member 2)
- matn3 (matrilin 3)
- col9a1 (collagen, type IX, alpha 1)
- col9a2 (collagen, type IX, alpha 2)
- col2a1 (collagen, type II, alpha 1)

Disease: multiple epiphyseal dysplasia
An osteochondrodysplasia that has material basis in defective cartilage mineralization into bone which results in irregular ossification centers of the located in hip or located in knee. The disease has symptom fatigue, has symptom joint pain.
Identifier: DOID:12721
Synonyms: epiphyseal dysplasia; MED; polyepiphyseal dysplasia
Parent terms: is a osteochondrodysplasia
Child terms with annotated genes: multiple epiphyseal dysplasia 5 (1); multiple epiphyseal dysplasia 4 (1); multiple epiphyseal dysplasia 7 (1); multiple epiphyseal dysplasia 1 (1); multiple epiphyseal dysplasia due to collagen 9 anomaly (3); multiple epiphyseal dysplasia with myopia and deafness (1)
